# ZNF880 (zinc finger protein 880)

Organism: Homo sapiens
Source: ChEA3 tissue library, cervix
Content: genes co-expressed with the factor in samples of this tissue

Co-expressed genes (300):
RPL21P131, ST3GAL6, HMGN2P46, RP5-859M6.1, ZNF273, IL17A, GSAP, SIGLEC14, FOLR2, CXCL14, LIMS1, RHBG, ARMCX7P, RPS27AP2, GPR171, RP11-7F17.1, ZNF438, CD1B, HCST, CTD-2301A4.3, RAMAC, SIGLEC11, CTC-398G3.2, NCALD, BHMT2,
RP11-267J23.1, RP3-476K8.4, RASGRP4, ZCCHC10, ICOS, LCP2, RPL34P27, GZMA, RABGEF1, TYROBP, RPL32P34, LAMTOR3, ST8SIA4, TLR5, GPM6A, ITM2A, CALCRL, AC019109.1, NCF4, DIRAS2, FCGR1A, S100B, ENTPD1, RGS18, TMEM163,
RGS10, RP11-87C12.2, NSRP1, ARHGAP18, BLOC1S2, CTC-484M2.1, RP3-522P13.1, IL1RN, C2orf80, RPS6P20, ZNF366, FBXO27, GLRX, CDH17, SOX11, CD3D, GMFB, KCNJ2, PCDHA5, RP4-597J3.1, RPS26P35, RPL15P18, CIROZ, RP11-9D8.1, TRBC1,
CNOT6L, CD58, TBXAS1, HLA-DPA1, PILRA, ADORA2A, RPS4XP16, RPL3P12, ATP1B2, SERPINA1, RPL21P112, RP11-215A21.2, IGSF6, MARCHF1, RPL15P2, COXFA4L3, ATAD3C, RPS5P2, IL40, PAK3, CD28, SLC7A9, CFHR1, NPC2, PRRG3,
RPL3P4, RPL31P11, SIGLEC9, CHST9, RP3-340B19.2, CYP3A43, RP11-346I3.2, ALOX5AP, MGC2752, RPL10P5, B2M, C1orf54, SP140L, SRFBP1, HCLS1, RPL21P13, ZNF843, HS3ST1, RD3, ZNF222, AC092570.3, GK, CEP15, PLEKHA3, SYTL3,
MILR1, ANKRD12, C8orf34, AQP9, SH2D1A, RPL34P34, LSM6, LGALS2, SMIM20, RPL17P41, ZNF90, RP11-621K7.1, ZNF567, ASAH1, SEC62, RP11-745O10.4, GPR84, LRP12, CTC-498M16.3, RP11-140L24.3, CD86, FERMT3, RP11-153I24.5, JAKMIP2, ZNF253,
PLA2G4C, PIWIL2, TBK1, BAZ2B, GPR141, TNFRSF10C, THEMIS2, SVOP, RPS23P1, CCDC174, PNLIPRP1, RP11-691N7.6, CFAP97D1, GNLY, HLA-DRB3, NDUFA5, XCL1, NR1I3, HEPACAM2, RP11-157G21.2, AIF1, ITGAM, ZNF684, RP11-466F5.9, MPP1,
GEMIN6, CYBB, HLA-DMB, IFNGR1, FBXO6, SLC7A7, LAIR1, RP11-462B18.1, LY96, ATP6V0D2, CABP7, MTCO1P22, TLR10, RP11-864N7.2, IRF2, RP11-466F5.6, GZMB, C1orf167, RP11-1046B16.1, GABARAPL2, AC110926.4, LRRC69, RP5-1056L3.3, STX12, RP11-175B9.3,
VPS29, TMBIM4, APOOL, ARHGAP15, TMEM130, RPL35P4, FTH1P10, STAT4, TLR2, FPR3, CSF1R, AC013404.1, RPL24P8, TRIP4, ATP5F1EP2, BNIP3P37, HAMP, IL5RA, RP11-314A20.1, C2orf81, SFR1, RP11-382D8.5, RP11-231P20.2, RPL35P5, HLA-DMA,
ZEB2, SH3BGRL, SPACA9, FYB1, CD84, PLGRKT, IL7R, ARHGDIB, PKIB, LILRA6, SLC16A10, CTB-63M22.1, CD2, ADRA1A, PSMA2, E2F3P2, SAMSN1, SLITRK2, ZNF662, CCNI2, CNPY1, SLAMF8, RPL35P2, FCHO2, CCL18,
ZPR1, TLR4, CPXM2, SIRPG, TMEM216, IL1R2, RENBP, MEFV, CCL5, C1QTNF2, TNFAIP6, WASHC3, NMI, CHST7, PLEKHO1, SULT1C4, RP11-631M6.2, BATF, SHROOM4, ATP6V1C2, LCP1, ARFGAP3, SDCCAG8, PRLHR, SDCBP,
CWC25, TPRKB, SYNPO2L, SERPINB9, PDCL3, SIGLEC15, SPP1, AC073055.2, FTH1P4, SH3BGRL3, ARHGAP25, CSTA, NEUROD2, RPS17P5, TLE4, LITAF, PIGP, RP11-364M6.1, RP11-796G6.1, CCL3L3, LILRA5, LILRB2, PTMAP5, RP1-296G17.3, MS4A6A
